Organism: Homo sapiens
Source: ChEA3, ARCHS4 co-expression library
Content: the 300 genes whose expression follows the factor's most closely across public RNA-seq samples

Co-expressed genes (300):
RBFOX1, ANK2, MPPED1, SATB2, ZBTB18, ATP1B1, GRIN2B, SCN2A, DLGAP1, TMOD2, CADM2, SV2B, ADCY1, ATRNL1, KALRN, NAPB, GABRA4, KCNQ5, KLHL41, MYO5A, DLG2, MYL11, KCNA2, MYL1, FRMPD4,
PDE4DIP, CAMK2A, PRKCB, PHF24, GRM5, TNNI1, GRIN2A, PEX5L, MYOT, MYBPC1, PLCB1, CASQ1, ZNF106, TXLNB, CAV3, RYR1, MYT1L, RASGRF1, CACNA1S, CLCN4, CREG2, ATP8A1, ACTN2, TCF4, GUCY1A2,
TMEM38A, CORO6, TNNT3, AK5, KIAA1549L, SLN, MTURN, CHL1, NEB, CAVIN4, PPP1R3A, MYOZ1, ENO3, MAP1A, CACNB1, PRKAG3, CALM1, TNNC2, TNNI2, RAPGEF4, SLC6A17, TTN, AMPD1, APC, SYN2,
SRL, PPP3CB, SMPX, KLHL31, PYGM, SNAP91, AKAP6, DCLK1, KIF5A, STAC3, MYO18B, CACNG1, DNAJC6, PDLIM3, MYOM3, PREPL, ATP2B2, SCN4A, LRRC39, XIRP2, ZEB2, CMYA5, GABRA1, RBM24, MYF6,
MYPN, MAP2, YWHAG, SNAP25, NT5DC1, DOCK3, PTPRD, SHC3, NRAP, HPCAL4, FUT9, ANKRD23, LMOD2, KCNT1, SMTNL1, RPL3L, KIF1B, KLHL40, UNC45B, APOBEC2, LRP1B, LDB3, SCN1A, UBR3, MYBPC2,
TMOD4, RIMS1, SLC8A1, ADAM22, CACNG3, MYH2, GABRB2, DIRAS2, MYOM1, PSD3, TAFA1, SYT1, AKT3, VGLL2, GABBR2, HERC1, TRIM54, TNNT1, CNKSR2, SGCA, NBEA, CCDC88A, SYPL2, IDS, MYOM2,
HJV, DUSP13B, SLC4A10, TNNC1, CACNA2D1, OLFM1, KCNJ9, DHRS7C, MYADML2, LRRC30, GAS7, FBXO40, DYNC1I1, GABRG2, LRRC7, MYLK2, CAMK2B, RAB6B, SLC12A5, OBSCN, CDK14, ATP2A1, JPH1, TRIM2, CLASP2,
SULT4A1, PPP2R2C, ZNF365, SCN8A, ASB2, AKAP11, FITM1, BIN1, RGS7BP, MAPT, ZYG11B, ASB5, SCN1B, ATP8A2, HCN1, SPARCL1, MYCBP2, PCLO, GUCY1B1, TRDN, PGAM2, HSPB3, KCNJ12, RAPGEF5, SYP,
TCAP, CSRNP3, DNM3, CAP2, CKM, SMYD1, KIAA0513, NRXN1, JPH2, PPFIA2, PAX5, HIVEP2, CDK5R1, NKAIN2, CHN1, ARHGAP21, KCNC2, ATP1A2, SLC6A1, VSNL1, MYO18A, CLCN1, SYNPO, SMARCA2, NAP1L2,
ACTA1, PRKCE, TLN2, KCNB1, FHL1, ERC2, ATP9A, SMTNL2, NWD2, COX6A2, ATP2B3, DCAF6, SMCO1, PNMA8B, TTLL7, FBP2, USP13, MB, PPP3R1, FBXW7, DDN, SYNPO2, STYXL2, DMD, UNC13A,
PLXNA4, DNM1, SEMA6C, NT5C1A, LRRC2, ARPP21, SPTAN1, PKIA, LONRF2, RASGRF2, KLHL38, SLC17A7, RPH3A, KCTD16, ASB10, SCN3B, RIMS3, MSS51, ABLIM2, CAMKV, PNMA2, PLPP7, CACNB4, PRKAR1B, GNAO1,
UCP3, AGL, BTBD8, SCN2B, CPEB3, ADGRB3, CSRP3, CACNA1E, PRKAA2, PACSIN1, PPFIA4, SLC25A12, TPPP, CLVS2, GPD1L, FRRS1L, SGCG, CALM3, ADSS1, ADAM23, KCNMA1, PRKACB, RAB3C, MYOZ3, ADGRL3

Transcription factor: MEF2C (myocyte enhancer factor 2C)
